Phenotype: Decreased serum bile acid concentration
Species: Homo sapiens
Database: Human Phenotype Ontology gene annotations
Description: A reduction in the concentration of bile acid in the blood.
Identifier: HP:0030985
Parent terms: is a Abnormal serum bile acid concentration
Child terms with annotated genes: Decreased circulating chenodeoxycholic acid concentration (1)

Genes with this phenotype in their diseases (1):
- AMACR (alpha-methylacyl-CoA racemase): congenital bile acid synthesis defect 4 (OMIM:214950, 1/1)

Further genes annotated to more specific terms (1):
SLC51B
